microRNA set: GO0008375 acetylglucosaminyltransferase activity
Species: Homo sapiens
Database: miEAA, miRWalk GO mature

microRNAs (16):
hsa-miR-20a-5p, hsa-miR-125a-5p, hsa-miR-34a-5p, hsa-miR-375-3p, hsa-miR-615-3p, hsa-miR-26b-5p, hsa-miR-93-5p, hsa-miR-18a-5p, hsa-let-7b-5p, hsa-miR-16-5p, hsa-miR-26a-5p, hsa-miR-92a-3p, hsa-miR-320a-3p, hsa-miR-19b-3p, hsa-miR-1226-3p, hsa-miR-671-5p
